# cranioectodermal dysplasia 2

Organism: Homo sapiens
Source: GenCC gene-disease validity submissions

Genes (1):
- WDR35 (WD repeat domain 35): definitive (autosomal recessive, Ambry Genetics); definitive (autosomal recessive, ClinGen) PMID:20817137 PMID:25908617; definitive (autosomal recessive, G2P) PMID:20817137 PMID:21473986; strong (autosomal recessive, PanelApp Australia)

Identifier: MONDO:0013323
